Organism: Homo sapiens
Source: DisGeNET, curated associations
Class: Sign or Symptom

Associated genes (9):
- ACHE (acetylcholinesterase (Yt blood group)): score 0.30; CTD; 1 papers
- ADORA2A (adenosine A2a receptor): score 0.30; CTD; 1 papers
- ADRB2 (adrenoceptor beta 2): score 0.30; CTD; 4 papers
- ATP7A (ATPase copper transporting alpha): score 0.30; CTD; 1 papers
- CHRM4 (cholinergic receptor muscarinic 4): score 0.30; CTD; 1 papers
- CYP2D6 (cytochrome P450 family 2 subfamily D member 6 (gene/pseudogene)): score 0.30; CTD; 1 papers
- HTR1A (5-hydroxytryptamine receptor 1A): score 0.30; CTD; 1 papers
- SCN8A (sodium voltage-gated channel alpha subunit 8): score 0.30; CTD; 1 papers
- TRH (thyrotropin releasing hormone): score 0.30; CTD; 2 papers

Disease: Pill Rolling Tremor
UMLS: C0751564
